ITP catabolic process (GO:0006193)
Mus musculus, miEAA, GO Annotations indirect mature

microRNAs (2):
mmu-miR-149-5p, mmu-miR-30e-5p
